# pectoral fin bud

Organism: Danio rerio
Source: FishEnrichr library Phenotype GeneRIF
Set type: genes linked to the term through PubMed papers that mention both

Genes (21):
192346, and1, and2, bhlha9, fgf24, gli2a, lbx2, mir196a-1, mir196a-2, mir196b, mir196c, mir196d, osr1, osr2, parp3, pax1b, pax9, pi4kaa, rnf2, tbx5a, wnt9b
